Set: Aggressive NK cell leukemia
Species: Homo sapiens
Database: Enrichr library Rare Diseases GeneRIF ARCHS4 Predictions
Set type: genes associated with a disease
Resource: https://www.ncbi.nlm.nih.gov/gene/about-generif

Genes (200):
IL16, TGFB1, LAPTM5, LPXN, ELF4, SQOR, ISG20, NCF2, SP110, CASP4, ARAP1, PCED1B, PARP14, CORO1A, RASAL3, ITGAX, NFKB1, AQP9, HELZ2, APBB1IP, ARHGAP27, DHX58, NLRC5, ADORA2A, BCL3,
TLR8, MOB3A, CD4, ADGRE2, STX11, CYTH1, TNIP1, CD247, RELB, ADAM8, STAT6, TRIM21, GPR132, RNF19B, HLA-B, HLA-E, PILRA, DOCK2, DENND2D, SOD2, EPSTI1, LILRB3, TAGAP, PIK3CD, TNFAIP2,
PTPN6, HCK, LYN, RPS6KA1, SMAP2, GMIP, LILRB1, NOD2, NCF1C, PTPRC, RAC2, CCDC88B, TLR2, MYO1F, CD3E, RNF149, IFIH1, CTSS, ADGRE5, FGD3, SELPLG, CD48, RUNX3, BTG1, TNFRSF1B,
SAMSN1, FGR, APOL6, ICAM1, ARRB2, AKNA, EFHD2, PSD4, PPM1M, ZC3H12A, OAS2, CLEC2D, TRAC, STK4, DDX60L, LSP1, PSTPIP1, GBP2, DPEP2, ADCY7, AOAH, TRAF3IP3, SP100, SUSD6, NINJ1,
TCIRG1, EVI2B, SLC15A3, PRKCH, CD53, STK10, SPI1, DOCK8, CCL3, APOBEC3G, STK17B, PTAFR, LITAF, STAT5A, HCLS1, SBNO2, PRF1, B2M, NFKB2, SIGLEC9, DEF6, MYO1G, TYMP, MYO9B, ICAM3,
GIMAP4, LCP1, SLC43A2, THEMIS2, SLAMF7, EHD1, CSF2RB, LGALS9, C5AR1, TRIM25, CCR1, PPP1R18, LCP2, RASSF5, ARHGAP30, LILRB2, SLAMF1, IL2RG, DOK2, FCGR3A, LILRA6, IRF5, APOBR, CYTIP, CD274,
ARHGAP25, JAML, ARID5A, ITGAL, NCKAP1L, CCR5, NCF1, MX2, ARHGAP45, IRF1, VASP, DENND1C, TNFRSF14, SOCS1, CASP1, GPSM3, SECTM1, VAV1, IL10RA, IKZF1, OSCAR, AMPD3, IL17RA, CYTH4, ZNFX1,
TAP1, RIN3, PIK3R5, JAK3, TNF, DUSP2, ADA2, PRKCD, PIK3AP1, CDC42SE1, TRIM22, WIPF1, NCF1B, ARHGAP9, FMNL1, HLA-A, RHOG, TRAF1, WAS, SASH3, OASL, VSIR, IRF9, IGFLR1, TNFAIP8
